Organism: Homo sapiens
Source: Rat Genome Database disease ontology annotations
Evidence codes: IAGP association of genotype and phenotype

Genes annotated directly (1):
- GATA6 (GATA binding protein 6): IAGP from OMIM; IAGP from ClinVar PMID:16199547; IAGP from ClinVar PMID:17576681; 9 more

Disease: atrioventricular septal defect 5
An atrioventricular septal defect that has material basis in heterozygous mutation in the GATA6 gene on chromosome 18q11.2.
Identifier: DOID:0061398
Synonyms: AVCD5; AVSD5
Parent terms: is a atrioventricular septal defect
